SLC35F5 (Homo sapiens): relations recorded in MSigDB transcription factor motif sets

SLC35F5 has its expression controlled by ATF4; CREB1; SP1; TBP.